Organism: Mus musculus
Source: miEAA, NPInter precursor

microRNAs (4):
mmu-mir-148a, mmu-mir-148b, mmu-mir-152, mmu-mir-34a

microRNA set: Zyg11b
